Organism: Rattus norvegicus
Source: Rat Genome Database disease ontology annotations
Evidence codes: ISO sequence orthology

Genes annotated directly (1):
- Trpv4 (transient receptor potential cation channel, subfamily V, member 4): ISO from CTD; ISO from OMIM; ISO from ClinVar PMID:18587396

Disease: Brachyolmia Type 3
Identifier: DOID:9003559
Synonyms: BCYM3; Brachyolmia, autosomal dominant
Parent terms: is a brachyolmia
